Organism: Homo sapiens
Source: Harmonizome dataset NURSA Protein Complexes
Set type: protein complex
Association: protein-protein complex associations by identification of protein in complex recovered using IP-MS
Measurement: protein complex by immuno-precipitation followed by mass spectrometry

Genes (28):
OAS2, EXOSC4, HSPA8, LRCH2, FLNA, TUBA3E, B3GLCT, MYO18B, TRMU, PRPF19, TUBB2A, PLEKHG3, XRCC6, MTREX, DSP, DCD, HSPA5, TUBB4B, HSPA1B, HSPA2, NUCLEOLIN, NUMA1, LMNA, NEB, TOP2A,
DDX17, RPL11, HSPA6

Set: BL896 (EIF4G1)
